# Toll signaling pathway (GO:0008063)

Organism: Danio rerio
Source: FishEnrichr library GO Biological Process GeneRIF Predicted zscore
Set type: genes predicted for the term from their co-expression with genes already linked to it

Genes (76):
elovl5 cd180 esr2b dio1 cxcl8a cebpa abcc4 tfpi2 gadd45aa egfra igf1 smad3a pdgfrb wasb selp il1b mmp9 klf9 ptpn6 swap70b agt tnfb slc7a7 foxo1a rhoua
rac2 tlr5a tnfrsf1a tlr3 tnfa adgrg6 klf2b map1b cybb shbg scinlb fhl1b leg1.1 trpv1 igf2b ahr2 myb gna12a mmp13a.1 fosl2 spi1b npc1 cxcr4b mafba tfa
tfr2 f10 ltbp3 slc16a7 leg1.2 mpx hlx1 grna elovl2 fn1b pdx1 tlr5b rgs2 csf3a pmaip1 tgfb1a ifi30a nqo1 ponzr1 lyn cldn15lb arl6ip1 il4r.1 aldh1l1 il6st
havcr1
